L-Ferritin Deficiency
Rattus norvegicus, Rat Genome Database disease ontology annotations

Identifier: DOID:9004878
Synonyms: LFTD
Parent terms: is a iron metabolism disease
Evidence codes: ISO sequence orthology

Genes annotated directly (1):
- Ftl1 (ferritin light chain 1): ISO from OMIM; ISO from ClinVar PMID:15173247
